Organism: Homo sapiens
Source: Harmonizome dataset GO Biological Process Annotations 2025
Set type: biological process
Association: gene-biological process associations from curated gene annotations
Measurement: association by literature curation

Genes (9):
CD55, CD59, CFH, CR1L, ICAM1, IL10, IL11, MAPK8, TGFB2

Set: regulation of cell killing
Any process that modulates the frequency, rate or extent of cell killing, the process in which a cell brings about the death of another cell, either in the same or a different organism. (Gene Ontology, GO_0031341)
Link: http://amigo.geneontology.org/amigo/term/GO:0031341
